Varicosity
Homo sapiens, DisGeNET, all sources

UMLS: C0042345
Class: Disease or Syndrome

Score 0.3 or more (6):
- VHL (von Hippel-Lindau tumor suppressor)
- MGP (matrix Gla protein)
- TIMP1 (TIMP metallopeptidase inhibitor 1)
- DPT (dermatopontin)
- TNC (tenascin C)
- KCNN3 (potassium calcium-activated channel subfamily N member 3)

Score 0.1 to 0.3 (39):
FOXC2 CASZ1 ARVCF CLCNKB COL3A1 COMT EBF1 EPHB4 FLT4 GLG1 GP1BB HLA-A KIF5A SMAD3 NFATC2 NOTCH3 PIK3CA PRKAR1B RASA1 RREB1 SLC12A2 SLC12A3 TBX1 HIRA UFD1
VEGFC FIBP SEC24C PIEZO1 HDAC7 CNGB3 SLC29A3 GJC2 LBH G6PC3 JMJD1C LINC02549 LINC01152 ROCR

Score below 0.1, mostly text-mined (143):
- MMP9 (matrix metallopeptidase 9)
- VEGFA (vascular endothelial growth factor A)
- ELN (elastin)
- SNCA (synuclein alpha)
- SYP (synaptophysin)
- SLC17A6 (solute carrier family 17 member 6)
- NLRP3 (NLR family pyrin domain containing 3)
- BLOC1S2 (biogenesis of lysosomal organelles complex 1 subunit 2)
- HIF1A (hypoxia inducible factor 1 subunit alpha)
- MMP1 (matrix metallopeptidase 1)
- MMP2 (matrix metallopeptidase 2)
- MMP3 (matrix metallopeptidase 3)
- MTHFR (methylenetetrahydrofolate reductase)
- STS (steroid sulfatase)
- CALB1 (calbindin 1)
- CALCA (calcitonin related polypeptide alpha)
- DBH (dopamine beta-hydroxylase)
- GFAP (glial fibrillary acidic protein)
- KDR (kinase insert domain receptor)
- NPY (neuropeptide Y)
- SLC18A3 (solute carrier family 18 member A3)
- TAC1 (tachykinin precursor 1)
- TGFB1 (transforming growth factor beta 1)
- TIMP2 (TIMP metallopeptidase inhibitor 2)
- MCF2L2 (MCF.2 cell line derived transforming sequence-like 2)
- ACHE (acetylcholinesterase (Yt blood group))
- ACP3 (acid phosphatase 3)
- ADM (adrenomedullin)
- JAG1 (jagged canonical Notch ligand 1)
- AKT1 (AKT serine/threonine kinase 1)
- RHOA (ras homolog family member A)
- AVP (arginine vasopressin)
- CALB2 (calbindin 2)
- CALR (calreticulin)
- CASP1 (caspase 1)
- CAV2 (caveolin 2)
- CYP4A11 (cytochrome P450 family 4 subfamily A member 11)
- CYP19A1 (cytochrome P450 family 19 subfamily A member 1)
- DES (desmin)
- DLD (dihydrolipoamide dehydrogenase)
- DOCK3 (dedicator of cytokinesis 3)
- DSP (desmoplakin)
- EPAS1 (endothelial PAS domain protein 1)
- ESR1 (estrogen receptor 1)
- F2 (coagulation factor II, thrombin)
- F13B (coagulation factor XIII B chain)
- FLT1 (fms related receptor tyrosine kinase 1)
- FN1 (fibronectin 1)
- FOS (Fos proto-oncogene, AP-1 transcription factor subunit)
- FOSB (FosB proto-oncogene, AP-1 transcription factor subunit)
- GCG (glucagon)
- GJA1 (gap junction protein alpha 1)
- GJA8 (gap junction protein alpha 8)
- GLP1R (glucagon like peptide 1 receptor)
- GRM1 (glutamate metabotropic receptor 1)
- HCCS (holocytochrome c synthase)
- HCRT (hypocretin neuropeptide precursor)
- HTT (huntingtin)
- HFE (homeostatic iron regulator)
- ICAM1 (intercellular adhesion molecule 1)
- ITGB2 (integrin subunit beta 2)
- ITGB3 (integrin subunit beta 3)
- JUN (Jun proto-oncogene, AP-1 transcription factor subunit)
- JUNB (JunB proto-oncogene, AP-1 transcription factor subunit)
- JUND (JunD proto-oncogene, AP-1 transcription factor subunit)
- LAD1 (ladinin 1)
- LGALS3BP (galectin 3 binding protein)
- LIF (LIF interleukin 6 family cytokine)
- SMAD2 (SMAD family member 2)
- MMP13 (matrix metallopeptidase 13)
- MT-CO2 (mitochondrially encoded cytochrome c oxidase II)
- MTR (5-methyltetrahydrofolate-homocysteine methyltransferase)
- NGF (nerve growth factor)
- NGFR (nerve growth factor receptor)
- NOS1 (nitric oxide synthase 1)
- OPRM1 (opioid receptor mu 1)
- PEPD (peptidase D)
- PLG (plasminogen)
- POU2F1 (POU class 2 homeobox 1)
- PPARG (peroxisome proliferator activated receptor gamma)
- PRKCA (protein kinase C alpha)
- PRKCB (protein kinase C beta)
- PTGS2 (prostaglandin-endoperoxide synthase 2)
- S100A10 (S100 calcium binding protein A10)
- S100A12 (S100 calcium binding protein A12)
- CCL2 (C-C motif chemokine ligand 2)
- SELE (selectin E)
- SLC6A3 (solute carrier family 6 member 3)
- SLC18A2 (solute carrier family 18 member A2)
- SPP1 (secreted phosphoprotein 1)
- SST (somatostatin)
- TH (tyrosine hydroxylase)
- THBD (thrombomodulin)
- TIMP3 (TIMP metallopeptidase inhibitor 3)
- TRH (thyrotropin releasing hormone)
- USH2A (usherin)
- VIM (vimentin)
- MFAP5 (microfibril associated protein 5)
- CYP4F2 (cytochrome P450 family 4 subfamily F member 2)
- TNFSF11 (TNF superfamily member 11)
- HOMER1 (homer scaffold protein 1)
- CHST3 (carbohydrate sulfotransferase 3)
- ROCK2 (Rho associated coiled-coil containing protein kinase 2)
- CLOCK (clock circadian regulator)
- RBM14 (RNA binding motif protein 14)
- PPARGC1A (PPARG coactivator 1 alpha)
- MMRN1 (multimerin 1)
- ERC1 (ELKS/RAB6-interacting/CAST family member 1)
- EXOC7 (exocyst complex component 7)
- SYNM (synemin)
- HEY2 (hes related family bHLH transcription factor with YRPW motif 2)
- BACE2 (beta-secretase 2)
- KANK2 (KN motif and ankyrin repeat domains 2)
- CACYBP (calcyclin binding protein)
- PYCARD (PYD and CARD domain containing)
- PACSIN1 (protein kinase C and casein kinase substrate in neurons 1)
- EXOSC3 (exosome component 3)
- PRLH (prolactin releasing hormone)
- TRPV2 (transient receptor potential cation channel subfamily V member 2)
- GNG13 (G protein subunit gamma 13)
- DLL4 (delta like canonical Notch ligand 4)
- ADI1 (acireductone dioxygenase 1)
- AKR1B10 (aldo-keto reductase family 1 member B10)
- SLC17A7 (solute carrier family 17 member 7)
- TRPV4 (transient receptor potential cation channel subfamily V member 4)
- PORCN (porcupine O-acyltransferase)
- EHMT1 (euchromatic histone lysine methyltransferase 1)
- DCLK3 (doublecortin like kinase 3)
- PAPLN (papilin, proteoglycan like sulfated glycoprotein)
- MYOCD (myocardin)
- TP53INP1 (tumor protein p53 inducible nuclear protein 1)
- EGLN3 (egl-9 family hypoxia inducible factor 3)
- PRRT2 (proline rich transmembrane protein 2)
- TSACC (TSSK6 activating cochaperone)
- SLC32A1 (solute carrier family 32 member 1)
- CBLN4 (cerebellin 4 precursor)
- SLC17A8 (solute carrier family 17 member 8)
- PGP (phosphoglycolate phosphatase)
- MIR202 (microRNA 202)
- ZGLP1 (zinc finger GATA like protein 1)
- RBM14-RBM4 (RBM14-RBM4 readthrough)
- FOXC2-AS1 (FOXC2 antisense RNA 1)
- MTCO2P12 (MT-CO2 pseudogene 12)
